AIMP2 (Homo sapiens): relations recorded in curated interaction databases

AIMP2 interacts with AAR2 (BioGRID) [PMID 28515276]; ABCA10 (HPRD) [PMID 12819782]; ABI1 (BioGRID) [PMID 35546148]; ACE (BioGRID) [PMID 35546148]; ACE2 (BioGRID) [PMID 36057605]; ACLY (BioGRID) [PMID 35546148]; ACTB (IntAct/BioGRID) [PMID 21900206, 35546148]; ACTC1 (BioGRID) [PMID 30890647]; ACTG1 (BioGRID) [PMID 31792442]; ACTR1A (BioGRID) [PMID 31792442]; ADAR (BioGRID) [PMID 35546148]; AHCY (IntAct/BioGRID) [PMID 28877994, 35546148]; AIFM1 (BioGRID) [PMID 31792442]; AIMP1 (IntAct/BioGRID/HPRD) [PMID 12729910, 22863883, 22939629, 25416956, 26344197, 27173435 and 5 more]; AK2 (BioGRID) [PMID 35546148]; ALDOA (BioGRID) [PMID 35546148]; ANLN (BioGRID) [PMID 31586073]; ANXA2 (BioGRID) [PMID 35546148]; ANXA5 (BioGRID) [PMID 35546148]; AP1B1 (BioGRID) [PMID 35831314]; AP1G1 (BioGRID) [PMID 35831314]; AP1M1 (BioGRID) [PMID 35831314]; AP1M2 (BioGRID) [PMID 35831314]; AP1S1 (BioGRID) [PMID 35831314]; APP (IntAct/BioGRID) [PMID 21832049, 32814053].
AIMP2 interacts with ARHGAP1 (BioGRID) [PMID 35831314]; ATG16L1 (BioGRID) [PMID 30196744]; ATP1A1 (BioGRID) [PMID 31792442, 35546148]; ATP2A2 (BioGRID) [PMID 31792442]; ATP5F1A (BioGRID) [PMID 31792442, 35546148]; ATP5F1B (BioGRID) [PMID 31792442, 35546148]; ATP6V1D (BioGRID) [PMID 26344197]; ATP6V1E1 (BioGRID) [PMID 26344197]; ATP8A1 (BioGRID) [PMID 35546148]; ATXN2L (BioGRID) [PMID 31792442]; ATXN3 (BioGRID) [PMID 30455355]; AURKA (BioGRID) [PMID 32989298]; BAG3 (BioGRID) [PMID 23824909]; BAP1 (BioGRID) [PMID 35446349]; BCAS2 (IntAct/BioGRID) [PMID 25416956, 31515488, 32296183]; BEX3 (BioGRID) [PMID 21988832]; BIRC2 (BioGRID) [PMID 19584093]; BLOC1S4 (IntAct/BioGRID) [PMID 21900206]; BPNT1 (BioGRID) [PMID 35546148]; BRCA1 (BioGRID) [PMID 26831064]; BRME1 (IntAct/BioGRID/HPRD) [PMID 16189514, 19060904, 21516116, 25416956]; BUB3 (BioGRID) [PMID 35546148]; BYSL (IntAct/BioGRID) [PMID 25416956]; C1orf131 (BioGRID) [PMID 26472760]; C1orf216 (IntAct/BioGRID) [PMID 32296183].
AIMP2 interacts with CAD (BioGRID) [PMID 31792442]; CAND1 (BioGRID) [PMID 35546148]; CAP1 (BioGRID) [PMID 35831314]; CAPN1 (BioGRID) [PMID 35831314]; CAPZA1 (BioGRID) [PMID 35546148]; CBS (BioGRID) [PMID 35546148]; CBY2 (IntAct/BioGRID) [PMID 32296183]; CCAR2 (BioGRID) [PMID 22863883]; CCNF (BioGRID) [PMID 36114006]; CCT2 (BioGRID) [PMID 31792442, 35546148]; CCT3 (BioGRID) [PMID 35546148]; CCT4 (BioGRID) [PMID 35546148]; CCT5 (BioGRID) [PMID 35546148, 35831314]; CCT6A (BioGRID) [PMID 31792442]; CCT7 (BioGRID) [PMID 31792442, 35546148]; CCT8 (BioGRID) [PMID 35546148]; CD2AP (BioGRID) [PMID 35831314]; CDK1 (BioGRID) [PMID 35546148]; CEP126 (IntAct/BioGRID) [PMID 21900206]; CEP170P1 (IntAct/BioGRID) [PMID 16189514, 25416956, 26496610]; CFL1 (BioGRID) [PMID 35546148]; CFTR (IntAct) [PMID 29924966, 31324722, 36012204]; CHD3 (IntAct/BioGRID) [PMID 21900206]; CIAO1 (BioGRID) [PMID 37689310]; CIAPIN1 (BioGRID) [PMID 26344197, 35831314].
AIMP2 interacts with CIZ1 (BioGRID) [PMID 35546148]; CLTC (BioGRID) [PMID 31792442]; CSE1L (BioGRID) [PMID 35546148]; CSK (BioGRID) [PMID 35546148]; CSRP2 (BioGRID) [PMID 35546148]; CSTA (BioGRID) [PMID 35546148]; CTNND1 (BioGRID) [PMID 35546148]; CTPS1 (BioGRID) [PMID 35546148]; CTTN (IntAct) [PMID 28877994]; CUL2 (BioGRID) [PMID 35831314]; CUL3 (BioGRID) [PMID 35563538]; CUL5 (BioGRID) [PMID 35831314]; DARS1 (IntAct/BioGRID/HPRD) [PMID 10913161, 12729910, 16189514, 21900206, 22863883, 22939629 and 6 more]; DARS2 (BioGRID) [PMID 9878398]; DBT (BioGRID) [PMID 31792442]; DCD (BioGRID) [PMID 35546148]; DDB1 (BioGRID) [PMID 31792442]; DDRGK1 (BioGRID) [PMID 32807901]; DDX17 (BioGRID) [PMID 35546148]; DDX3X (BioGRID) [PMID 35546148]; DDX5 (BioGRID) [PMID 35546148]; DEAF1 (IntAct/BioGRID) [PMID 21900206]; DHX15 (BioGRID) [PMID 35546148]; DISC1 (IntAct/BioGRID) [PMID 29961565, 32296183]; DLD (IntAct/BioGRID) [PMID 29128334, 35831314].
AIMP2 interacts with DNAJA1 (BioGRID) [PMID 35546148]; DNAJC7 (BioGRID) [PMID 35546148]; DOT1L (BioGRID) [PMID 35850772]; DPF2 (BioGRID) [PMID 28533407]; DPYSL2 (BioGRID) [PMID 35831314]; DRC12 (IntAct/BioGRID) [PMID 32296183]; DSG1 (BioGRID) [PMID 35546148]; DSN1 (IntAct/BioGRID) [PMID 21900206]; DSP (BioGRID) [PMID 35546148]; E2F1 (BIND) [PMID 12808131]; ECH1 (IntAct) [PMID 29426014]; EEF1E1 (BioGRID/HPRD) [PMID 12729910, 22863883, 22939629, 26344197, 35831314]; EEF1G (BioGRID) [PMID 31792442, 35546148]; EEF2 (BioGRID) [PMID 35546148]; EFTUD2 (BioGRID) [PMID 28515276]; EIF1B (IntAct) [PMID 17353931]; EIF2B1 (BioGRID) [PMID 35546148]; EIF4A1 (BioGRID) [PMID 35546148]; EIF4G1 (BioGRID) [PMID 22863883]; ELAVL1 (BioGRID) [PMID 35546148]; ENO1 (BioGRID) [PMID 35546148]; EP300 (BioGRID) [PMID 33742100]; EPRS1 (BIND/IntAct/DIP/BioGRID/HPRD) [PMID 9878398, 10913161, 12729910, 15479637, 18695251, 22939629 and 4 more]; EPS8 (IntAct/BioGRID/HPRD) [PMID 16189514]; EXOC8 (IntAct/BioGRID) [PMID 32296183].
AIMP2 interacts with FARSA (BioGRID) [PMID 35546148]; FASN (BioGRID) [PMID 35546148]; FGB (IntAct/BioGRID) [PMID 21900206]; FGFR1 (IntAct/BioGRID) [PMID 31980649]; FGFR3 (IntAct) [PMID 34591642]; FHL3 (IntAct/BioGRID/HPRD) [PMID 16189514, 21516116, 25416956, 27107012, 32296183, 32814053]; FLNA (BioGRID) [PMID 31792442, 35546148]; FLNB (BioGRID) [PMID 31792442, 35831314]; FLNC (BioGRID) [PMID 35831314]; FN1 (IntAct/BioGRID) [PMID 19738201]; FTO (BioGRID) [PMID 35546148]; FUBP1 (IntAct/BioGRID) [PMID 12819782, 21285945, 21988832]; FZR1 (BioGRID) [PMID 33306668]; GAPDH (BioGRID) [PMID 35546148]; GARS1 (BioGRID) [PMID 35546148, 35831314]; GART (BioGRID) [PMID 35546148]; GBE1 (BioGRID) [PMID 35831314]; GMPS (BioGRID) [PMID 35546148]; GNB2 (BioGRID) [PMID 37689310]; GORASP2 (BioGRID) [PMID 35831314]; GRPEL1 (BioGRID) [PMID 31792442]; GSR (BioGRID) [PMID 35546148]; GSTM2 (BioGRID) [PMID 35546148]; GSTM3 (BioGRID) [PMID 35546148]; GSTP1 (BioGRID) [PMID 35546148].
AIMP2 interacts with GYS1 (IntAct/BioGRID) [PMID 25416956]; H2AC4 (BioGRID) [PMID 35546148]; H2AC8 (BioGRID) [PMID 35546148]; H3C1 (IntAct) [PMID 27107014]; H3C10 (IntAct) [PMID 27107014]; H3C11 (IntAct) [PMID 27107014]; H3C12 (IntAct) [PMID 27107014]; H3C2 (IntAct) [PMID 27107014]; H3C3 (IntAct) [PMID 27107014]; H3C4 (IntAct) [PMID 27107014]; H3C6 (IntAct) [PMID 27107014]; H3C7 (IntAct) [PMID 27107014]; H3C8 (IntAct) [PMID 27107014]; H4C1 (BioGRID) [PMID 30804502]; H4C11 (BioGRID) [PMID 30804502]; H4C12 (BioGRID) [PMID 30804502]; H4C13 (BioGRID) [PMID 30804502]; H4C14 (BioGRID) [PMID 30804502]; H4C15 (BioGRID) [PMID 30804502]; H4C16 (BioGRID) [PMID 30804502]; H4C2 (BioGRID) [PMID 30804502]; H4C3 (BioGRID) [PMID 30804502]; H4C4 (BioGRID) [PMID 30804502]; H4C5 (BioGRID) [PMID 30804502]; H4C6 (BioGRID) [PMID 30804502].
AIMP2 interacts with H4C8 (BioGRID) [PMID 30804502]; H4C9 (BioGRID) [PMID 30804502]; HDAC6 (BioGRID) [PMID 35676659]; HMGB1 (BioGRID) [PMID 35546148]; HNRNPA0 (BioGRID) [PMID 35546148]; HNRNPA1 (BioGRID) [PMID 22863883, 35546148]; HNRNPA2B1 (BioGRID) [PMID 35546148]; HNRNPA3 (BioGRID) [PMID 35546148]; HNRNPF (BioGRID) [PMID 35546148]; HNRNPH1 (BioGRID) [PMID 35546148]; HNRNPH2 (BioGRID) [PMID 35546148]; HNRNPK (BioGRID) [PMID 35546148]; HNRNPL (BioGRID) [PMID 28611215, 35546148]; HNRNPM (BioGRID) [PMID 35546148]; HNRNPU (BioGRID) [PMID 35546148]; HOXA3 (BioGRID) [PMID 35546148]; HPRT1 (BioGRID) [PMID 35546148]; HRNR (BioGRID) [PMID 35546148]; HSP90AA1 (BioGRID/HPRD) [PMID 10913161, 35546148]; HSP90AB1 (BioGRID) [PMID 35546148]; HSP90AB2P (BioGRID) [PMID 35546148]; HSP90B1 (BioGRID) [PMID 35546148]; HSPA1A (BioGRID) [PMID 31792442, 35546148]; HSPA1B (BioGRID) [PMID 31792442, 35546148]; HSPA1L (BioGRID) [PMID 31792442].
AIMP2 interacts with HSPA2 (BioGRID) [PMID 31792442]; HSPA4 (BioGRID) [PMID 16135753, 31792442, 32315177, 35546148]; HSPA5 (BioGRID) [PMID 31792442]; HSPA7 (BioGRID) [PMID 31792442, 35546148]; HSPA8 (BioGRID) [PMID 31792442, 35546148]; HSPA9 (BioGRID) [PMID 31792442, 35546148]; HSPD1 (BioGRID) [PMID 31792442]; HSPH1 (BioGRID) [PMID 31792442, 35546148]; IARS1 (BioGRID/HPRD) [PMID 9878398, 12729910, 22863883, 22939629, 26344197, 31792442 and 3 more]; IBA57 (BioGRID) [PMID 35546148]; ICE1 (IntAct/BioGRID) [PMID 21900206]; ILF2 (BioGRID) [PMID 35546148]; ILF3 (BioGRID) [PMID 35546148]; IMPDH2 (BioGRID) [PMID 35546148]; INPP4B (BioGRID) [PMID 35831314]; IPO4 (BioGRID) [PMID 35546148]; IPO5 (BioGRID) [PMID 35546148]; IPO7 (BioGRID) [PMID 35546148]; IPO9 (BioGRID) [PMID 35546148]; IQGAP1 (BioGRID) [PMID 22863883]; ITFG1 (BioGRID) [PMID 25437307]; ITPK1 (BioGRID) [PMID 35831314]; JUN (IntAct) [PMID 25609649]; KARS1 (BIND/IntAct/DIP/BioGRID/HPRD) [PMID 9878398, 12729910, 12819782, 15479637, 16189514, 19584093 and 17 more]; KDR (IntAct/BioGRID) [PMID 21900206].
AIMP2 interacts with KHSRP (BioGRID) [PMID 35546148]; KIF14 (BioGRID) [PMID 31586073]; KIF20A (BioGRID) [PMID 31586073]; KLC2 (IntAct/BioGRID) [PMID 21900206]; KPNA2 (BioGRID) [PMID 35546148]; KPNB1 (BioGRID) [PMID 35546148]; KRAS (BioGRID) [PMID 35546148]; KRT31 (IntAct/BioGRID) [PMID 32296183]; KRT33B (IntAct/BioGRID) [PMID 32296183]; KRT34 (IntAct/BioGRID) [PMID 32296183]; KRT36 (IntAct/BioGRID) [PMID 32296183]; LARP7 (BioGRID) [PMID 26725010]; LARS1 (BioGRID/HPRD) [PMID 10913161, 12729910, 22939629, 26344197, 27684187, 31792442 and 3 more]; LMNA (IntAct) [PMID 21285945]; LMO2 (IntAct/BioGRID) [PMID 25416956, 32296183]; LMO3 (IntAct/BioGRID/HPRD) [PMID 16189514]; LNX1 (IntAct/BioGRID/HPRD) [PMID 16189514, 25416956, 29892012, 32296183]; LRPPRC (BioGRID) [PMID 31792442, 35546148]; LRRK2 (IntAct) [PMID 31046837]; LUC7L2 (IntAct/BioGRID) [PMID 21900206]; MAP1B (BioGRID) [PMID 35777956]; MAP4 (BioGRID) [PMID 35546148]; MAPK6 (IntAct/BioGRID) [PMID 26972000]; MARS1 (BioGRID/HPRD) [PMID 10913161, 12729910, 22863883, 22939629, 26344197, 31792442 and 2 more]; MAT2A (BioGRID) [PMID 35546148, 35831314].
AIMP2 interacts with MATR3 (IntAct/BioGRID) [PMID 21900206, 35546148]; MAX (BIND) [PMID 12808131]; MCF2L (IntAct/BioGRID) [PMID 21900206]; MCM3 (BioGRID) [PMID 35546148]; MCM7 (BioGRID) [PMID 35546148]; MDH2 (BioGRID) [PMID 35546148]; MEN1 (BioGRID) [PMID 35850772]; MICALL2 (BioGRID) [PMID 36307841]; MIR106A (BioGRID) [PMID 28431233]; MIR107 (BioGRID) [PMID 28431233]; MIR122 (BioGRID) [PMID 28431233]; MIR128-1 (BioGRID) [PMID 28431233]; MIR128-2 (BioGRID) [PMID 28431233]; MIR138-2 (BioGRID) [PMID 28431233]; MIR15A (BioGRID) [PMID 28431233]; MIR18A (BioGRID) [PMID 28431233]; MIR199A1 (BioGRID) [PMID 28431233]; MIR19A (BioGRID) [PMID 28431233]; MIR19B1 (BioGRID) [PMID 28431233]; MIR19B2 (BioGRID) [PMID 28431233]; MIR200C (BioGRID) [PMID 28431233]; MIR205 (BioGRID) [PMID 28431233]; MIR20A (BioGRID) [PMID 28431233]; MIR20B (BioGRID) [PMID 28431233]; MIR21 (BioGRID) [PMID 28431233].
AIMP2 interacts with MIR214 (BioGRID) [PMID 28431233]; MIR221 (BioGRID) [PMID 28431233]; MIR222 (BioGRID) [PMID 28431233]; MIR25 (BioGRID) [PMID 28431233]; MIR29A (BioGRID) [PMID 28431233]; MIR34A (BioGRID) [PMID 28431233]; MIR34B (BioGRID) [PMID 28431233]; MIR34C (BioGRID) [PMID 28431233]; MIR429 (BioGRID) [PMID 28431233]; MIR451A (BioGRID) [PMID 28431233]; MIR7-2 (BioGRID) [PMID 28431233]; MIR92A2 (BioGRID) [PMID 28431233]; MIRLET7A1 (BioGRID) [PMID 28431233]; MIRLET7A2 (BioGRID) [PMID 28431233]; MIRLET7A3 (BioGRID) [PMID 28431233]; MIRLET7B (BioGRID) [PMID 28431233]; MIRLET7C (BioGRID) [PMID 28431233]; MIRLET7E (BioGRID) [PMID 28431233]; MIRLET7F1 (BioGRID) [PMID 28431233]; MIRLET7F2 (BioGRID) [PMID 28431233]; MIRLET7I (BioGRID) [PMID 28431233]; MIS18A (IntAct/BioGRID) [PMID 25416956, 32296183]; MSH2 (BioGRID) [PMID 35831314]; MTAP (BioGRID) [PMID 35546148]; MTDH (BioGRID) [PMID 22199357].
AIMP2 interacts with MTHFD1 (BioGRID) [PMID 35546148]; MYC (BIND/BioGRID) [PMID 12808131, 29467282]; NAA15 (BioGRID) [PMID 35546148]; NAB2 (BioGRID) [PMID 35831314]; NACA (BioGRID) [PMID 35546148]; NAPA (IntAct) [PMID 28877994]; NAPG (IntAct) [PMID 28877994]; NCBP3 (IntAct) [PMID 26382858]; NCL (BioGRID) [PMID 35546148]; NDEL1 (IntAct/BioGRID) [PMID 25416956]; NECAB2 (IntAct/BioGRID) [PMID 25416956]; NETO2 (IntAct/BioGRID) [PMID 26496610]; NEURL4 (IntAct) [PMID 29426014]; NHLRC2 (BioGRID) [PMID 31594818]; NMRAL1 (BioGRID) [PMID 31796584]; NMT1 (BioGRID) [PMID 35831314]; NPEPPS (BioGRID) [PMID 35546148]; NPM1 (BioGRID) [PMID 35546148]; NR2C2 (BioGRID) [PMID 30463901]; NTAQ1 (IntAct/BioGRID) [PMID 32296183]; NTRK1 (BioGRID) [PMID 25921289]; NUDC (BioGRID) [PMID 35546148, 35831314]; NUP153 (BioGRID) [PMID 35546148]; NUP214 (BioGRID) [PMID 35546148]; NUP93 (BioGRID) [PMID 35546148].
AIMP2 interacts with OCLN (BioGRID) [PMID 35831314]; OFD1 (IntAct/BioGRID) [PMID 27173435]; OPA1 (BioGRID) [PMID 35546148]; OTUB1 (IntAct/BioGRID) [PMID 26752685, 35546148]; PAICS (BioGRID) [PMID 35546148]; PARK7 (BioGRID) [PMID 35546148]; PARP1 (BioGRID) [PMID 28383562, 35013556]; PCBP1 (BioGRID) [PMID 35546148]; PCBP2 (BioGRID) [PMID 35546148]; PCMT1 (IntAct/BioGRID) [PMID 25416956, 31792442, 35546148]; PDIA3 (BioGRID) [PMID 35546148]; PDIA6 (BioGRID) [PMID 35546148]; PFAS (BioGRID) [PMID 35546148]; PFDN6 (IntAct/BioGRID) [PMID 32296183]; PHB1 (BioGRID) [PMID 27025967]; PHGDH (IntAct/BioGRID) [PMID 28877994, 35546148]; PIH1D1 (BioGRID) [PMID 28515276]; PIN4 (BioGRID) [PMID 26344197]; PKM (BioGRID) [PMID 35546148]; PLEKHA4 (BioGRID) [PMID 31091453]; PLEKHA7 (IntAct) [PMID 28877994]; PLEKHF2 (IntAct/BioGRID) [PMID 25416956]; PML (IntAct) [PMID 21285945]; PMPCB (BioGRID) [PMID 35546148]; PNMA2 (BioGRID) [PMID 33961781].
AIMP2 interacts with PPIA (BioGRID) [PMID 35546148]; PPP1CB (BioGRID) [PMID 35546148]; PPP2CA (BioGRID) [PMID 35546148]; PPP2R1A (IntAct/BioGRID) [PMID 21900206]; PRDX1 (BioGRID) [PMID 35546148]; PRDX2 (BioGRID) [PMID 35546148]; PRDX3 (BioGRID) [PMID 35546148]; PRKAA2 (IntAct/BioGRID) [PMID 25416956]; PRKDC (BioGRID) [PMID 35546148]; PRKN (BioGRID/HPRD) [PMID 12783850, 16049031, 16135753, 16714300, 27197155, 29223129 and 3 more]; PRPF8 (BioGRID) [PMID 28515276]; PRSS1 (BioGRID) [PMID 35546148]; PSMA1 (IntAct/BioGRID) [PMID 29568061]; PSMA4 (BioGRID) [PMID 31792442]; PSMB1 (BioGRID) [PMID 31792442]; PSMB3 (BioGRID) [PMID 31792442]; PSMC5 (BioGRID) [PMID 35546148]; PSMC6 (BioGRID) [PMID 22863883]; PSMD1 (BioGRID) [PMID 31792442]; PSMD11 (BioGRID) [PMID 31792442, 35546148]; PSMD2 (BioGRID) [PMID 31792442, 35546148]; PSMD4 (BioGRID) [PMID 26344197]; PSME1 (IntAct/BioGRID) [PMID 21900206]; PTBP1 (BioGRID) [PMID 22863883, 35546148]; PTBP3 (IntAct) [PMID 22575643].
AIMP2 interacts with PUF60 (BioGRID) [PMID 26344197]; QARS1 (IntAct/BioGRID/HPRD) [PMID 9878398, 10913161, 12729910, 21285945, 22863883, 22939629 and 5 more]; RAB14 (BioGRID) [PMID 35546148]; RAB4A (BioGRID) [PMID 37232246]; RABEP1 (IntAct/BioGRID) [PMID 32296183]; RACK1 (BioGRID) [PMID 35546148]; RAE1 (BioGRID) [PMID 35546148]; RAF1 (BioGRID) [PMID 36244648]; RAN (BioGRID) [PMID 35546148]; RANBP1 (BioGRID) [PMID 35546148]; RARA (BioGRID) [PMID 35546148]; RARS1 (IntAct/BioGRID/HPRD) [PMID 9878398, 10913161, 12729910, 22863883, 22939629, 26344197 and 5 more]; RBM14 (BioGRID) [PMID 35546148]; RBMX (HPRD) [PMID 10913161]; RCC1 (BioGRID) [PMID 35546148]; RECQL4 (BioGRID) [PMID 29229926]; RNF113A (BioGRID) [PMID 35819319]; RPL11 (BioGRID) [PMID 35546148]; RPL27A (BioGRID) [PMID 22863883]; RPLP0 (BioGRID) [PMID 35546148]; RPN1 (IntAct) [PMID 28877994]; RPRD1B (IntAct) [PMID 28877994]; RPS2 (BioGRID) [PMID 35546148]; RPS20 (BioGRID) [PMID 35546148]; RPS27A (DIP) [PMID 18695251].
AIMP2 interacts with RPS3 (BioGRID) [PMID 35546148]; RPS4X (BioGRID) [PMID 35546148]; RPS9 (BioGRID) [PMID 35546148]; RPSA (IntAct/BioGRID) [PMID 28877994, 31792442, 35546148]; RRBP1 (IntAct) [PMID 28877994]; RSPRY1 (IntAct) [PMID 28877994]; RTRAF (BioGRID) [PMID 35546148]; RUVBL1 (BioGRID) [PMID 35546148]; RUVBL2 (BioGRID) [PMID 35546148]; SAFB (IntAct/BioGRID) [PMID 28877994, 35546148]; SBK3 (IntAct/BioGRID) [PMID 32296183]; SDC4 (IntAct) [PMID 28877994]; SDCBP (IntAct/BioGRID) [PMID 26186194, 28514442, 33961781]; SDCCAG8 (IntAct) [PMID 27224062]; SDHA (BioGRID) [PMID 35546148]; SDHB (BioGRID) [PMID 35546148]; SEC13 (IntAct) [PMID 28877994]; SEC23A (IntAct) [PMID 28877994]; SEC23B (IntAct) [PMID 28877994]; SEC24C (IntAct) [PMID 28877994]; SEH1L (IntAct) [PMID 28877994]; SEMA7A (IntAct) [PMID 28877994]; SEPHS1 (IntAct) [PMID 28877994]; SEPTIN2 (IntAct) [PMID 28877994]; SEPTIN7 (IntAct/BioGRID) [PMID 28877994, 35831314].
AIMP2 interacts with SERBP1 (BioGRID) [PMID 35546148]; SERPINH1 (IntAct) [PMID 28877994]; SET (IntAct) [PMID 28877994]; SETD1A (IntAct) [PMID 28877994]; SF1 (IntAct) [PMID 28877994]; SF3B3 (BioGRID) [PMID 31792442]; SFPQ (IntAct) [PMID 28877994]; SFXN1 (BioGRID) [PMID 35546148]; SGF29 (IntAct) [PMID 28877994]; SGTA (IntAct) [PMID 28877994]; SH3GL1 (IntAct) [PMID 28877994]; SH3KBP1 (IntAct) [PMID 28877994]; SHKBP1 (IntAct) [PMID 28877994]; SIAH1 (BioGRID) [PMID 31792442, 32315177]; SIPA1L3 (IntAct) [PMID 28877994]; SLBP (IntAct) [PMID 28877994]; SLU7 (IntAct/BioGRID) [PMID 32296183]; SMN1 (IntAct) [PMID 28877994]; SMN2 (IntAct) [PMID 28877994]; SMTN (IntAct) [PMID 28877994]; SMURF2 (BioGRID) [PMID 27197155]; SNCA (BioGRID) [PMID 33177178]; SNRNP70 (IntAct) [PMID 28877994]; SNW1 (IntAct) [PMID 28877994]; SNX9 (IntAct) [PMID 28877994].
AIMP2 interacts with SORBS1 (IntAct) [PMID 28877994]; SORBS2 (IntAct) [PMID 28877994]; SPATA18 (IntAct/BioGRID) [PMID 32296183]; SPINT1 (IntAct) [PMID 28877994]; SPTAN1 (IntAct) [PMID 28877994]; SPTBN1 (IntAct) [PMID 28877994]; SQSTM1 (IntAct) [PMID 28877994]; SRC (IntAct) [PMID 28877994]; SRRM2 (IntAct) [PMID 28877994]; SRRT (IntAct) [PMID 28877994]; SRSF7 (BioGRID) [PMID 35546148]; SSR1 (IntAct) [PMID 28877994]; STIP1 (BioGRID) [PMID 33239621, 35546148]; STOML2 (IntAct) [PMID 28877994]; STON2 (IntAct) [PMID 28877994]; STUB1 (BioGRID) [PMID 16135753]; TAF1 (BIND) [PMID 12808131]; TAGLN2 (BioGRID) [PMID 35546148]; TANK (BioGRID) [PMID 21988832]; TARDBP (BioGRID) [PMID 35546148]; TCP1 (BioGRID) [PMID 31792442, 35546148]; TCP11 (IntAct/BioGRID) [PMID 32296183]; TERF2IP (IntAct/BioGRID) [PMID 21044950]; TEX12 (IntAct/BioGRID) [PMID 32296183]; TFIP11 (IntAct/BioGRID) [PMID 25416956, 32296183].
AIMP2 interacts with TIMM13 (BioGRID) [PMID 31792442]; TIPARP (BioGRID) [PMID 35439318]; TP53 (IntAct/DIP/BioGRID) [PMID 18695251, 31792442]; TPI1 (BioGRID) [PMID 35546148]; TRAF2 (BioGRID) [PMID 19584093]; TRAF6 (IntAct/BioGRID) [PMID 17353931, 27197155]; TRIM28 (BioGRID) [PMID 35546148]; TRIM50 (BioGRID) [PMID 28431233]; TRIM67 (BioGRID) [PMID 36215168]; TRMT1 (BioGRID) [PMID 35831314]; TRMT2A (IntAct/BioGRID) [PMID 21900206]; TSN (BioGRID) [PMID 35546148]; TTN (BioGRID) [PMID 35546148]; TUBA1A (BioGRID) [PMID 35546148]; TUBA1C (BioGRID) [PMID 35546148]; TUBB2A (BioGRID) [PMID 35546148]; TUBB3 (BioGRID) [PMID 35546148]; TUFM (BioGRID) [PMID 35546148]; TWF1 (BioGRID) [PMID 26344197]; UBA1 (BioGRID) [PMID 22939629, 26344197, 35546148, 35831314]; UBA52 (DIP) [PMID 18695251]; UBAP2L (BioGRID) [PMID 35546148]; UBB (DIP) [PMID 18695251]; UBC (IntAct/DIP/BioGRID) [PMID 18695251, 35546148]; UBE3A (BioGRID) [PMID 29511261].
AIMP2 interacts with UFL1 (BioGRID) [PMID 32807901]; UQCRC1 (BioGRID) [PMID 35546148]; UQCRC2 (BioGRID) [PMID 35546148]; USP14 (BioGRID) [PMID 30425250]; VBP1 (BioGRID) [PMID 35546148]; VCAM1 (IntAct) [PMID 22623428]; VCP (BioGRID) [PMID 35546148]; VDAC2 (BioGRID) [PMID 35546148]; VIM (BioGRID) [PMID 35546148]; VIRMA (BioGRID) [PMID 29507755]; VPS35 (BioGRID) [PMID 28383562]; WDR5 (BioGRID) [PMID 33022573]; WDR82 (BioGRID) [PMID 31792442]; WWP2 (BioGRID) [PMID 31048545]; XPO1 (BioGRID) [PMID 35546148, 35831314]; XRCC6 (BioGRID) [PMID 35546148]; YWHAE (BioGRID) [PMID 35546148]; YWHAQ (BioGRID) [PMID 35546148]; YWHAZ (BioGRID) [PMID 35546148]; ZC3H12A (IntAct/BioGRID) [PMID 21900206]; ZC3HAV1 (BioGRID) [PMID 35546148]; ZDHHC5 (IntAct) [PMID 31402609]; ZGPAT (IntAct/BioGRID) [PMID 25416956, 26871637, 32296183]; ZNF598 (BioGRID) [PMID 28685749]; ZRANB1 (BioGRID) [PMID 35944360].
AIMP2 is in a complex with AIMP1 (IntAct/CORUM) [PMID 14681455, 16169847, 19131329, 32644155]; DARS1 (IntAct/CORUM) [PMID 14681455, 16169847, 19131329, 32644155]; EEF1E1 (IntAct/CORUM) [PMID 14681455, 16169847, 19131329, 32644155]; EPRS1 (IntAct/CORUM) [PMID 14681455, 16169847, 19131329, 32644155]; IARS1 (IntAct/CORUM) [PMID 14681455, 16169847, 19131329, 32644155]; KARS1 (IntAct/CORUM) [PMID 14681455, 16169847, 19131329, 32644155]; LARS1 (IntAct/CORUM) [PMID 14681455, 16169847, 19131329, 32644155]; MARS1 (IntAct/CORUM) [PMID 14681455, 16169847, 19131329, 32644155]; QARS1 (IntAct/CORUM) [PMID 14681455, 16169847, 19131329, 32644155]; RARS1 (IntAct/CORUM) [PMID 14681455, 16169847, 19131329, 32644155].